Organism: Mus musculus
Source: Enrichr library CellMarker 2024
Set type: marker genes of a cell type
Resource: http://bio-bigdata.hrbmu.edu.cn/CellMarker/

Genes (22):
Bnc2, Cdh1, Ddit4, Eomes, Etv5, Gfra1, Glis3, Id4, Itga6, Lhx1, Nanos2, Nanos3, Nefm, Tec, Ret, Sall1, Sall4, Smad6, Stat3, T, Tspan8, Utf1

Gene list: Beta-2M - SPalpha-6 + THY1 + Spermatogonial Stem Cell Testis Mouse
